type VI protein secretion system complex
Pseudomonas aeruginosa PAO1, Gene Ontology annotations

A complex of proteins that permits the transfer of proteins into the extracellular milieu or directly into host cells via the type VI secretion system. Proteins secreted by this complex do not require an N-terminal signal sequence.

Identifier: GO:0033104
Synonyms: T6SS complex
Parent terms: is a protein-containing complex
Aspect: cellular component
Evidence codes: IBA biological aspect of ancestor; IDA direct assay; IEA electronic annotation; IGC genomic context; IMP mutant phenotype

Genes annotated directly (11):
- PA0082 (hypothetical protein): part of, IDA PMID:27288401
- PA0095 (hypothetical protein): part of, IMP PMID:21325275; IBA; IEA
- PA0262 (hypothetical protein): part of, IGC PMID:21325275
- PA1511 (hypothetical protein): part of, IGC PMID:21325275
- PA2373 (hypothetical protein): part of, IBA; IGC PMID:21325275
- PA2685 (hypothetical protein): part of, IDA PMID:20114026; IMP PMID:21325275; IBA; IEA
- PA3294 (hypothetical protein): part of, IBA; IGC PMID:21325275
- PA3486 (hypothetical protein): part of, IBA; IGC PMID:21325275
- PA5090 (hypothetical protein): part of, IBA; IGC PMID:21325275
- PA5266 (hypothetical protein): part of, IBA; IGC PMID:21325275
- vgrG1a: part of, IDA PMID:20114026; IMP PMID:21325275; IBA; IEA; 1 more
